# TP53 (tumor protein p53) (part 1 of 11)

Organism: Homo sapiens
Source: GTRD 20.06
Method: at least one ChIP-seq meta-cluster of the factor in the promoter, -1000 to +100 bp from the transcription start site

Bound genes (29183):
AC108868.2, MSN, MIR3196, CYBRD1, PON3, ANKFN1, HK2-DT, STX3, AC005387.2, PRDX3P3, HUS1, ENSG00000231991, FASLG, KIRREL1, HYKK, FAAH, ODF2L, LINC02440, PRSS22, ANKRD50, ALKAL2, CUTC, CKMT2-AS1, ENSG00000241228, TDRD10,
ENSG00000223804, DUOX1, ENSG00000213204, UBQLN1-AS1, ITSN2, GTPBP6, ENSG00000277563, Telomerase-vert, AC026461.3, KDR, ENSG00000247373, MAVS, NCAPH2, AL445248.1, RNU6-698P, PDPN, FBXO33, FAM222A-AS1, NOL10, PIGH, AC243960.3, ERMN, ENSG00000275645, ENSG00000278983, ENSG00000258675,
CDK16, MYO1B-AS1, VPS35, ENSG00000239736, CAP1P1, RN7SKP226, DDX21, AC018362.1, LOC100420423, IBA57-DT, ENSG00000279909, AP000350.5, ARID3A, AC079174.1, ENSG00000271192, DAP, FCF1P4, ENSG00000218213, ENSG00000267881, ENSG00000257921, ENSG00000267582, C8orf48, AC013451.2, KRT1, MIR4284,
ENTR1, LRRC9, LIPG, RDX, AC104532.2, TMEM209, CTTNBP2NL, AL355297.2, NEUROG2, PRB3, EFCAB12, NUDT3, ERICH5, C17orf107, CDCA7P1, ENSG00000278592, LINC00640, LRRC10B, POFUT4, JAK2, ALG2, CBX2, RASGRP2, ENSG00000250330, AC093752.3,
AC023194.3, AC020978.5, TRIM21, GACAT2, SLAMF9, ENSG00000278962, HSPB6, ZNF597, SLAMF6, MIR3181, TRAJ14, CBR3, HSD17B3-AS1, ENSG00000272081, CEP85, ENSG00000235431, F10-AS1, ENSG00000261821, ENSG00000225905, ENSG00000280220, JOSD2, LIN9, LOC124900261, ANP32AP1, SP140,
SYS1, WDR45, EIF4ENIF1, SPTAN1, ENSG00000280160, MFHAS1, ENSG00000232455, ARHGEF10L, LDHA, CPA6, HLA-DMB, PPIF, FPR2, MUS81, ENSG00000148362, RAB6B, PITHD1, YTHDF3P1, SEC22C, CCDC34, SLC7A5-AS1, ENSG00000234297, AP001596.2, CEP112, LOC124902062,
ADIRF, LINC00426, ANKAR, LINC02241, LINC02722, ARID2, PRTN3, JPT1, GTF2IRD1P1, RNASEK, PXYLP1, USP22, CPSF6, ENSG00000279744, URGCP, ENSG00000272933, NOP9, AC018552.3, MRPL20, CCDC85A, CDC25A, ENSG00000269741, DDX17, ENSG00000105694, MRPS2,
SLTM, AC091488.1, RPL7AP80, MIR1270, IGKV1D-42, ENSG00000254979, MSANTD3, RTF1, LEPROT, RNU6-32P, ENSG00000278333, MICOS10, RNA5SP132, ENSG00000279257, CLEC2B, ENSG00000271849, THEM6, ENSG00000204528, RNU6-1069P, DHX40P1, AKR1C6P, RNU6-821P, TNS2, ENSG00000267409, MAML3,
ENSG00000280270, TRAM2-AS1, TMEM161A, PF4V1, LRRC78P, IGSF9, TRAPPC6A, APLN, MTCO3P8, KDSR, GHITM, ENSG00000248375, KCNMB4, TEX12, TSPAN12, LINC00552, SASH3, ENSG00000204529, INSC, NEUROG1, EFNA5, LINC02186, ENSG00000237620, EGFR, CLINT1,
FAM110A, NACA, GPATCH4, BTBD19, PDE8B, THRAP3, EIF1, LOC100289479, AC132872.1, AL008719.1, VNN1, SYNPR, SLC14A1, ERP27, LOC124901582, ENSG00000280363, MS4A18, TBK1, ENSG00000261442, PRELID2, GZMM, PFDN4, PPFIA2, AC011815.1, ENSG00000280186,
MTMR1, FMR1-AS1, TMC5, ZNRF1, ZGPAT, GDE1, RPL5P33, DLGAP1-AS3, AC127024.4, RPL7AP14, ENSG00000259370, LETMD1, AC072062.1, AKR1B10P2, SHISAL2B, ARSD, MAP3K10, SRD5A3, PRMT9, SPSB4, ZNF266, STARD6, AL162424.1, COPS8-DT, LOC105374974,
PRDM6-AS1, IL21, DGCR2, RRS1, CBX8, ENSG00000274949, SPCS2, MUCL3, LPAR1, ENSG00000262481, SRCAP-AS1, VCAN, TCFL5, MTCO1P12, CNKSR2, BTN3A3, CES5A, NVL, ENSG00000230994, AL358292.1, AC018693.1, KLC3, NMRAL1, GLS2, ALS2,
LIF, SSR4, DGKE, ENSG00000274378, AC009320.1, GSX1, PIWIL4, SETBP1, NADK2, ENSG00000181222, HAS2, SEPTIN5, RASGRF1-AS1, AL445490.1, PBLD, ERCC3, ENSG00000281593, PIERCE1, ENSG00000279474, TMEM44, ALG1L9P, DNMT3B, ENSG00000280050, ARID1B, NUAK1,
ARRDC4, WDR74, BIN1, ICA1L, THBD, MIR1289-2, RDH8, RNU7-192P, AL807752.5, ENSG00000280225, USP24, SLC17A5, RN7SL370P, SLC5A6, USP44, OTUD6B-AS1, MLXIPL, SELL, SLIT3, ZNF526, IL11, CLN6, ENSG00000258230, EXOSC6, EGR4,
DOCK4, ADAMTS1, RTL5, SAMD12, ENSG00000235944, FA2H, NAT8, ENSG00000267713, ASAP1, HEY1, FSTL1, LINC02325, ELOA3D, ENSG00000231980, ENSG00000279348, TRDN, CIBAR1-DT, LINC01133, LSM6, POU3F1, CARD8-AS1, AL160408.4, CYRIA, KLF9, ENSG00000227952,
ENSG00000260255, ENSG00000279122, ENSG00000271404, MBTD1, DTD2, SNAPIN, LINC01497, LINC02075, AC005746.1, MANEA, LOC339298, MCMBP, RPL21P128, KRTAP5-14P, AC008686.1, ATP11A-AS1, IGHV3-30-2, ENSG00000280158, ZDHHC13, WWC2-AS1, AC093484.4, PRAP1, UMAD1, ENSG00000249129, LCN2,
ENSG00000281808, ENSG00000256098, LRP11-AS1, IFI6, H2BC13, AC016813.1, KRABD3, LYPD6B, BCL7C, ENSG00000235238, KRT15, ATXN2L, ZNF444, AC091185.1, ABCA8, ARHGEF6, SYCP2L, RAB37, ENSG00000248278, PRMT7, ENSG00000220446, ENSG00000228791, LRRC8D, CREBL2, SHOC1,
ERV3-1, SNORD15A, FOXP1, RPGRIP1L, ENSG00000260584, MANCR, SLC35C1, TRMT61B, FCRLA, LOC105375556, FHIP1A-DT, TBC1D1, AL358115.1, IKBKB, ENTPD5, ENSG00000254699, GNG12, LPO, EREG, ZGRF1, CTHRC1, CCNO-DT, MIR210, AC026355.2, IRF8,
HSD17B3, PODXL2, NFIX, SNORD50B, FASTK, KDELR3, AC021491.1, RTRAF, FAM131C, MRPL16, RNF111, SLC16A9, HOOK2, NDUFB6, H2BC15, ZNF890P, ENSG00000260209, FTH1, CHMP1A, VPS13B-DT, COQ10A, LINC01720, ENSG00000279410, ENSG00000260774, ADAMTSL3,
IRX4, CRLF2, POLD2, AC015911.5, APPL1, SMIM1, AARS2, QRFPR, PLCB2, ENSG00000264186, BUB1, JAM3, ENSG00000233117, RNU7-169P, LINC01203, SIGLECL1, PRKRIP1, TRBV7-7, ENSG00000257199, MASTL, ENSG00000199883, MT-TS2, IGBP1C, AC025259.1, ENSG00000256725,
SIGLEC8, TRBJ1-4, BCL9, CDS1, ENSG00000204253, ARID5B, ARHGAP18, ZMIZ1-AS1, SYN1, ERMP1, ATP6V1C2, LINC02753, ENSG00000229858, ARHGAP23, PLSCR4P1, H2BC1, ENSG00000258168, ZNF24, CCSER2, NIPAL3, PAGE2, OR5K1, ENSG00000280138, ENSG00000223620, EFHD2,
AC138207.4, GTF2IP9, AC009148.1, ULBP2, FCGR2A, RN7SL329P, TTLL11-IT1, DIMT1, ENSG00000276923, RBMX2, NRN1, LINC01895, EPS8L3, ID4, DPM2, ENSG00000242770, ENSG00000251670, H1-10, TENT5C, TRIM67, ENSG00000266824, RGS1, TAGLN2, KIFBP, PRKDC,
LINC02624, EPO, GNG7, CABS1, CHMP1AP1, BRME1, AL355483.1, DNMT3A, KIAA0513, RN7SL25P, CSTF2, ENSG00000212528, CHRAC1, ZNF276, MSX2, AC104777.1, ENSG00000203321, DAPK2-AS1, SNHG5, AC106782.5, KLF2-DT, RDH5, ENSG00000235182, LINC00052, SLC26A9,
ZNF594-DT, PTPRF, LOC124900371, NOB1, SUCLA2, AC008760.2, RPL21P110, NECAP2, MAK, DDX43P3, ATP23, FP325332.1, 5S_rRNA, CACNA2D4, EMX2, RNU6-608P, CASP4LP, SETD9, XKRX, OSBPL10, ALKBH2, KMT5C, ENSG00000118976, NDUFB4P6, RNA5SP341,
SNORA74D, LOC107984399, ENSG00000227775, ARHGEF7, OXA1L, PARK7, MOV10, ENSG00000255022, ZNF671, SCAMP4, RASGRP3, PANX2, NINL, GOPC, GTF3C2, PPP1CA, RPL17P31, TMEM192, DVL2, BPHL, ENSG00000251279, AC011500.3, EGFLAM-AS4, VARS1, ENSG00000281162,
MCM6, RSPH1, RN7SL868P, POMC, FNDC1-IT1, FITM2, WIPF1-AS1, MIR2355, TRHDE, BET1, ENSG00000257878, RNA5SP273, ENSG00000257658, FOXS1, AC011676.4, RAE1, ENSG00000251744, TRPM6, ENSG00000253669, AC068473.5, AC124057.1, ENSG00000272104, TTC7B, ENC1, TSPYL4,
ATCAY, RUMY4, AC104785.1, RNU6ATAC11P, MT-TQ, ENSG00000272967, SLC50A1, MSI2, STK17A, BUB3, CST9, TEX30, UNC5CL, CENPL, LINC02623, RPL7AP83, SLC66A2P1, ZDHHC3, SELENOOLP, OR52V1P, MAN2C1, CETN2, ENSG00000254732, ABCC2, PPHLN1,
MED4, C1QTNF8, ENSG00000250025, ENSG00000266003, SLC38A7, SLC25A38, TNFSF18, LINC00861, ABHD1, MIF4GD-DT, DNAAF10, ENSG00000231762, AC009403.2, TMEM154, AC122683.1, SULT1A2, BCAT2, WDR83OS, RABGGTA, ENSG00000268193, NDC1, RPS26, C10orf55, FAM149A, TMED7,
ENSG00000254481, ENSG00000226149, FUNDC2, LOC124905119, OR7E7P, SFPQ, ENSG00000248283, CMC1, GPHN, ENSG00000259474, EDNRB, ENSG00000271495, ENSG00000259235, SIDT1, MIR215, LINC02702, WASF5P, RPL12P22, EEFSEC, OSER1, HYPK, ZSCAN31, IL3RA, SMARCA4, RND3,
TMPRSS13, CALHM3, ENSG00000217488, MBL2, Z82214.1, AC020910.5, SIAE, ENSG00000234352, TAPBP, ZBTB32, HSPE1, PAQR7, ENSG00000231529, GOLGA2P11, SIGLEC15, IL12A, KRTAP3-1, ENSG00000268581, IL11RA, ENSG00000277859, ENSG00000249141, RPL37A, RSU1, RNU4-41P, TACC3,
SELENBP1, MTCO3P12, MIR3155A, TXNIP, THEM4, RPL7P25, SLC43A3, ZNF366, STAM-DT, ENSG00000283590, NKAP, HIVEP3, AC091987.1, ENSG00000223797, ENSG00000215838, ZNF227, AC007950.2, ENSG00000257390, HES6, DLEU1-AS1, TGIF2, ENSG00000228236, RHOXF1-AS1, ARFGEF1, ZNF849P,
ZNF2, AC010632.1, RNU6-1270P, HNRNPAB, ENSG00000227482, ZHX1-C8orf76, COG1, AL445237.1, ENSG00000223624, MIR8068, PLEKHG4B, ENSG00000265028, TSC22D3, RPS27AP16, ENSG00000251151, LINC01451, LINC00466, RAB3A, ACLY, KCNS2, OLFML2B, AZIN2, NOMO1, AC103702.1, ORC1,
PPARG, DPP6, ENSG00000247699, H4P1, OR2B6, AQP6, AP001496.2, C2CD4D, FAM241A, PRDM1, PAK3, MRPL54, MGST3, TMBIM4, LINC03110, RASGEF1C, ENSG00000273782, FKBP2, ENSG00000267346, DUSP5, LIN7C, OIP5-AS1, ENSG00000262587, TMOD4, NGFR,
RSBN1L, ENOX2, ENSG00000219314, OAZ2, AL136982.7, RUSC1, SCYL2P1, PPP1R3D, ADAM32, SMARCAD1, AP003392.4, ADIG, AC007029.1, ARHGAP31, ADPRH, AP000864.1, TPR, ENSG00000280193, TRBV13, SALL2, ENSG00000270578, ENSG00000232445, AC055717.2, NDUFAB1, ARHGAP39,
TSR2, AL392089.1, AVEN, LINC02735, CNN1, AL161421.1, ENSG00000255517, IQGAP1, NMRK1, RBSN, LINC00838, PRR4, MIR124-2HG, ENSG00000260233, LINC00710, ZNF30, SPIDR, RNU7-30P, AL031666.3, RPL31, LINC01402, KCNH5, ENSG00000253865, GDF1, CPOX,
ENSG00000267733, ADAM9, ENSG00000233183, DNAH8, SMG6, UBE2B, RCC1L, DNASE2B, AC103740.2, MIR4519, AP003419.3, AC005703.4, PKD2L2, ENSG00000273249, PDIK1L, LINC01504, IGLJ4, SMG1P1, RNU6-759P, PRPF38B, AL354919.2, ZSCAN12, ATP2B2, RPS17P3, ZSCAN5A-AS1,
FOXJ3, ENSG00000236281, UNC13C, LOC124904152, H4C3, TVP23B, NFRKB, CRX, ENSG00000265982, SCIN, CNOT2, GINS4, LOC124904544, AC005479.1, USH1G, ENSG00000281941, SYN3, ENSG00000218730, MRPL32, FZD9, TSPAN13, AP3B2, ENSG00000271980, GPR150, IMP4,
LINC01192, POLR3F, AC012557.1, XIST, TPBG, PRC1, FIGNL2-DT, FAHD2A, SLC9A4, MIR4713HG, STOX2, RMP24, AC009950.1, CD83, SLC25A33, AL662844.4, AC018761.2, PMF1, GAB4, DDB2, ENSG00000270620, CYB5R5, CD320, CAMK2G, MLLT1,
MIB1, ASIC4, ENSG00000224094, LOC729732, EIF4A1P10, CD19, ELK4, BEX3, HLTF, ENSG00000274605, ENSG00000141858, ENSG00000249332, RNA5SP318, FOLR3, GDPD3, EXOSC8, OC90, RPS6KA5, SNORA9, ENSG00000174325, SLC71A2, ENSG00000240156, AC099552.3, SSBP2, ENSG00000267611,
CORIN-AS1, RNU7-161P, CHCHD2P1, RTCB, TRIM41, DUX4L34, KLHL42, AL132857.1, PSG11, AC106820.3, DAB2IP, AC128709.3, MS4A6A, AK2, CLEC7A, BOD1L2, C11orf21, CAP2, TENM3, LY6K, ALKBH3-AS1, ENSG00000215447, APBB3, REXO5, ENSG00000241439,
MIR4486, UBTF, ENSG00000264138, AC008764.6, RNU4-90P, APCDD1L-DT, GOLT1A, EIF4E1B, AC244517.4, AL354919.1, CMIP, MIR548AU, RBL1, GAS2L1P2, LETM1, TEAD4, AMT, CCDC32, GAMT, ENSG00000235449, OR2S2, AC025031.3, PLXNA2, ANKDD1A, TRGV7,
ENSG00000273961, CALCB, ENSG00000224157, KCTD19, MAP3K9-DT, CCDC13-AS1, RNU5D-1, NLRP2B, MTERF2, ATXN2, ENSG00000150076, ENSG00000283549, ZNF418, ENSG00000228169, PPP1R3F, RFFL, AC090948.3, PITRM1, UROS, HDLBP, SELENOO, MIR5696, CNPPD1, YKT6, LOC102723323,
AC087071.2, BORA, ENSG00000273767, VPS33B, ARSB, TBXA2R, BZW1, AC009119.2, LOC105372165, OR6K4P, MT2A, CD63, DHX9, PFKP, NR1D1, AC106738.1, MIR548J, LHX3, NECAB3, RPLP0P12, RLIG1P1, LAMC1, RIPK1, DNAJA1P1, RPL19P14,
LINC01777, PECAM1, ENSG00000260923, SPATA13, ENSG00000267676, ENSG00000261595, PLD5, IGHA2, LYPD3, ETV3, RN7SL284P, H2BC2P, MIR298, SNORA61, SP110, RNA5SP302, GNG2, CABP1-DT, KIAA1586, ENSG00000220745, ENSG00000229167, CHD9, ZNF804A, LINC01494, CYCS,
FZD4-DT, DCBLD1, MRE11, AF129075.1, ITGB7, DDIT4, SLFN5, IL13RA1, KDELR2, SOX21, AC124067.4, CARHSP1, CXCR4, AC008808.1, COL8A2, TEAD1, KBTBD6, PPFIA4, ENSG00000260874, LRIG3-DT, NFIB-AS1, GFER, BCKDHB, TENM2, ENSG00000230185,
LHX9, NAGS, ASH2L, SERINC2, LINC02620, LOC105370791, LOC105371079, AC026124.1, ZNF48, ENSG00000230434, DSP, SNORA63, ENSG00000283686, ENSG00000257681, FAM32A, ENSG00000267036, IDI1, AL158835.2, MRC2, LOC100131348, CUBNP1, ENSG00000255326, HAX1, ENSG00000259227, PSMC6,
ENSG00000278791, ZNG1E, PRKAR1B-AS2, SMIM18, WASHC2A, CCNDBP1, MYBPHL, ENSG00000254424, ELAVL3, AL133167.1, PNRC1-DT, BMAL1, SPTBN1, UBAP2, TRBV20OR9-2, TAF13P2, CELSR2, MCM9, MPIG6B, ADD3, ACADS, ASNSP3, RBFOX3, TAS2R16, UBAP2L,
ENSG00000237836, ENSG00000255051, ENSG00000228485, FDPSP1, HTR5A, MIR4757, ZCCHC10, LINC00616, RN7SL342P, ENSG00000271086, RN7SL75P, ENSG00000279484, HGF, AC124276.1, ENSG00000228265, CRABP1, NOTO, ENSG00000251108, ITGA2B, NRBP2, DNASE1L3, CNNM4, AP005482.2, CDV3, DNAJC1,
SPINK2, KCNS3, HTR3B, NAV2-AS3, MPV17, TMEM229B, TMEM170B, AL513321.2, LOC392787, FKBP8, ENSG00000237166, ENSG00000256810, BAG2, FAM229A, SLC3A2, ACCSL, RNF4, PAQR5-DT, RNU6-603P, BSN, NKG7, ENSG00000224861, RUNDC3A, HNRNPC, NUMBL,
AC018552.2, HSDL1, LOC105373888, BCL6, SWI5, ENSG00000278451, PRF1, SDC2, MMP24, PGM5P2, ENSG00000253698, OGFR-AS1, AC246785.3, IFNGR2, TRAJ11, ARL6, ENSG00000180610, ENSG00000259003, PLD4, CNKSR1, ENSG00000243832, RNU6-1110P, SNORA65, MAP4, C4orf36,
CR848007.1, DDX47, ENSG00000213449, ENSG00000279933, GLRX2, CFAP69, PPP1R11, WNK4, SEC31B, AL390816.1, SYT1, GABRB3, MAP3K7, SELENOM, ENSG00000234685, HDAC10, PELI2, SERPINI1, SPRY3, MOCS2, TBC1D2B, COL20A1, ENSG00000253111, AMN1, ZNF19,
LINC01010, ENSG00000245958, PRPF6, DSC2, SYP, AC016257.1, OR5BH1P, SPNS1, HOXB2, ENSG00000229013, RPL7AP22, RNU6-863P, ENSG00000283390, AFAP1, MCFD2, DUSP15, APOC4, SMARCA1, ZFAND4, SOAT1, NENF, INHBC, ARL6IP4, SQLE, CCDC33,
ENSG00000200385, AC010761.1, KCTD14, GALNT14, FANK1-AS1, H3P9, LBX1-AS1, CIRBP, AC092296.4, METTL4, VLDLR, SEPTIN10, AP003119.1, SNORD3J, AC015712.1, PHLDA3, MATN1, CHEK2, QDPR, DCK, RSPH14, WDR54, CPEB3, ITPRID1, RNU4ATAC11P,
ENSG00000259687, CREB3L3, BPIFB9P, ENSG00000267082, AC008735.1, LINC01569, RPS2, MECOM, RAB11FIP1, MBL1P, LOC124907890, SETD4, MTND5P20, MYO6, FOXL1, AC100827.3, BACE1, CASS4, TOMM20, LRRIQ4, AC120042.1, MIR7849, ZNF862, MYO5C, ANGEL2,
ENSG00000176243, ENSG00000231711, ENSG00000256030, HDHD2, ADRA2C, AC023389.1, ENSG00000259171, TIPARP, ENSG00000224054, MICALL1, MIR122HG, CEPT1, H2BC20P, OST4, ENSG00000260818, ENSG00000278934, HSD17B2, ENSG00000280440, FOXO1, LOC124900212, ENSG00000255958, NT5C3A, SSR1P2, ZNF185, RND1,
ZG16B, HESX1, NMNAT3, AP003064.1, AMN, PSTK, DQX1, LIX1L-AS1, MUSK, DIPK1A, CAPNS1, HEMK2, MCOLN3, WFIKKN2, TM4SF19-AS1, ENSG00000256276, BPIFB3, ACOT12, GRIK2, TMEM151B, TBC1D3H, ZNF57, XTBD1, AC068389.2, AC004706.1,
LINC02391, RP1L1, ZNF44, LOC105376713, ENSG00000226510, IFITM5, LINC01806, NIT2, SOCS5, AL512652.1, LINC01149, TTTY14, KIF11, RECQL, CCDC82, ENSG00000224059, PLRG1, HOXA13, ZFP91, ADAMTS10, ENSG00000230067, LOC105372424, SPATC1L, LINC00210, ENSG00000213735,
RNU4-73P, MBD3L1, AC106739.1, ENSG00000214269, HSPA8P1, ENSG00000266120, OR13A1, KIFC2, PAIP2, HSPA2-AS1, ENSG00000278951, DNAAF8, KIF5C, LOC101927557, SMC1A, CAPN11, LINC02880, TTC39A, IFITM1, EEF2K, NTMT1, AC012508.2, IGHV1OR21-1, FAM9C, MGAT5B,
GTSF1, ENSG00000279227, MORN1, EIF3L, SUPV3L1, TXNL4B, SH3BGRL3, EMP1, ENSG00000242366, FAT3, ABCB10, WWOX-AS1, FAM24B, RNU6-1300P, GET4, LINC02930, RFX8, MARCOL, AC105105.1, WDR82, AC046195.2, IGSF10, MIR4754, MORN4, RNA5SP487,
TPRXL, BAZ2B-AS1, RPL32P3, MIR4653, CCDC122, MACC1-OT1, CES2, PDGFRB, HSF4, TLE3, ENSG00000234384, GNPTG, MIR199A2, SLAIN2, AC106791.2, LOC102723834, IFT43, STAT5A, MIR3613, SFXN5, SLC1A3, ACP4, KAT2A, AC068724.1, TMEM18-DT,
CPNE6, ENSG00000267905, CALR3, AC078802.1, LOC105373953, TAFA1, IGSF9B, INTS10, ENSG00000226445, LL22NC03-13G6.2, RNU6-481P, PPP4R3B-DT, FREM2, MPDU1-AS1, MIR4776-1, ING4, SNRNP70, CLDN14-AS1, ENSG00000254791, AL034548.1, AC108142.1, AL445288.1, AC144836.1, ENSG00000227540, ENSG00000219375,
FAM227A, HNRNPLP1, MIR5094, PGPEP1, AC093702.1, ENSG00000280893, ENSG00000267642, AC117945.1, MAP3K14, P3H2-AS1, CCT7, ZBTB7C, AC090587.2, ENSG00000255439, SOCS2, CSMD2, MIR4277, USP15, DNAJB9, TMEM145, OR1X5P, TSC2, ENSG00000257848, ZMAT4, LOC124900394,
ENSG00000254332, LINC02260, ENSG00000246560, SLC25A10, NR2C1, PDP2, ENSG00000253144, AP5M1, LACRT, RNU2-21P, RP9, BLOC1S1, AC121338.1, TEKTIP1, SLC25A53, NR1H3, ENSG00000280331, ENSG00000248861, BX255925.1, DENR, ENSG00000230612, GLB1, PSG8, CTDSPL, SLC2A1-DT,
AC091179.1, ENSG00000225975, ASB13, ZFX-AS1, LOC107985645, MTCO2P32, ATP13A1, SPATA6, ENSG00000278543, TXNDC15, CCL24, HOMER2, ENSG00000152926, KLHL17, AC107294.3, RPAP1, SPPL2B, AC020743.1, GNA13, ENSG00000258376, ENSG00000280063, EDDM3A, ARMCX3, SNHG33, CD99,
PCYT1A, AC116021.1, HACL2, MCTS1, AC099541.1, LINC01547, TRPM2, CCDC43, LRRC26, RAB35, SCAANT1, LTBP2, BASP1-AS1, ENSG00000232970, PSG1, RNA5SP492, ENSG00000279459, AC005256.1, DPYSL2, THAP5, ENSG00000271414, AL136172.1, ENSG00000260148, HROB, ENSG00000274716,
ZNF426-DT, LOC102723604, MIRLET7I, AC022916.4, HMX2, MPZL3, HID1-AS1, DNM1P49, AC089984.1, LOC105375635, AC105180.1, AP000757.2, NENFP3, ENSG00000264040, FBN2, RARG, ENSG00000233008, IGLV11-55, DNAJC3, SP100, PIGPP4, NR4A1AS, ENSG00000231856, CCDC183-AS1, ZNF667,
ZBTB21, GCNT3, RNU6-638P, AC022916.1, AC006116.6, PPID, GGTA1, JAKMIP1, GATA4, ENSG00000261326, NLRP12, AL161937.1, MCF2L, RN7SL181P, ENSG00000236216, LOC101927769, RNA5SP63, NLRP2, LOC105372753, RHOU, JMJD1C-AS1, RPS10P22, ENSG00000281192, ABITRAM, ENSG00000277444,
MBD4, RBBP4, DPP8, AL354824.1, ACTR3B, ENSG00000277511, ALDH2, CFAP298, PSMA6, ADAMTS16-DT, ZC3H15, PPFIA2-AS2, AFG2A, FREM1, ENSG00000275693, RAB6D, ARHGAP42, ENSG00000250441, AC020900.1, CHRDL2, C10orf143, TAPT1-AS1, KBTBD11-OT1, AC003991.1, ENSG00000279035,
NANOG, AL591030.1, GCG, AC113189.3, ENSG00000279539, ATE1, RPL6P21, ENSG00000277764, MATR3, HMGN2, PSMC4, IGLVIV-65, LINC01317, LOC403312, ENSG00000249353, HES1, SNX32, ODAD1, CD81-AS1, IMPA1, AC087190.1, RGP1, AGBL2, SCAP, SEMA7A,
UBE3B, CLYBL, ZNF280C, ZNF394, ENSG00000272677, N4BP3, RNVU1-4, ENSG00000259984, POT1, MT-TL2, ENSG00000267416, ENSG00000259080, CACNA1A, OTUB1, ENSG00000237682, ALOX12B, LINC00240, LRIG3, INIP, LINC00272, PCNAP4, PIGW, ZNF473-AS1, SYT11, ENY2,
STIM2, MYL1, WDR6, C2CD5, AC006435.3, FGF3, SLC44A4, TTLL12, ENSG00000235151, ADA2, ENSG00000264659, RBM7, MTSS2, AC004466.2, ENSG00000263126, RN7SKP3, AL590483.1, EPHA5-AS1, COQ5, AL121892.1, ENSG00000254181, EHBP1-AS1, BBS1, TIAM1-AS1, KIRREL2,
SEPTIN12, LINC01224, RNU6-73P, MIR625, RCOR1, RN7SKP11, FKBP7, RPS19, AC091212.1, YJU2B, PPARA, LINC01537, HAAO, ENSG00000227773, ENSG00000217862, EPYC, ENSG00000233225, CTDSPL2, ENSG00000266899, RPUSD2, EIF2B5, LOC124900257, GDF5, FZD2, AHI1-DT,
LOC101929538, AC012510.1, THBS4-AS1, PELI3, RBM3, GSE1, DOT1L, AC012306.2, PLIN2, SKOR1, ENSG00000248641, ENSG00000215380, HRAS, ATP10D, SNRNP25, ENSG00000227660, ENSG00000281635, CLCN2, AGO1, ZPBP2, RAB18, ENSG00000225746, SLC51A, DCAF1, C11orf97,
PLEKHG1, TMEM168, GMIP, ESPN, ZMIZ2, TMCC1-DT, OR9A4, ZNF367, RPS23P8, TMEM119, TLE6, Z82249.1, GLIDR, LAPTM4A, AP001063.1, SMARCAD1-DT, ENSG00000232718, ZNF572, LRRTM4, ENSG00000237436, LINC01251, TBXAS1, CKAP2L, MIR4299, SNORD115-12,
AF233439.2, MIR6747, MORC3, CRACR2B, AC083843.2, RNASE11, TUBB4A, ENSG00000258491, MTCO1P44, RCE1, LINC02831, MTA3, HSPA14, THAP1, PKNOX2-AS1, AL390294.1, ENSG00000214999, SIGLEC5, CD70, LINC00641, DNAAF9, RPL39P16, TMEM161B, DHRS3, MAP3K4-AS1,
ENSG00000244682, IGFBPL1, DNAH11, RNA5SP34, LOC124900448, OR2M7, AC017116.1, CAMKK1, ENSG00000214659, LINC00687, SELPLG, ZDHHC6, PCLAF, IGLC4, IGF1R, MIR6069, ENSG00000213300, DEFA11P, DMP1-AS1, BCLAF1P2, STMP1, MRPL58, C2CD2L, AC006305.2, AC090589.2,
CALN1, SNRPA, ENSG00000254027, COA4, SNORD45C, ZNF861P, SACS, CASTOR1, FAM107A, AC009097.1, SDAD1-AS1, GPAT3, RORC, LOC101928335, ENSG00000279113, SCN3B, SPTSSA, KDM5B, LINC00974, MTHFD2, A1BG, TNFRSF11B, TMEM184C, TBC1D16, AC084082.1,
ENSG00000228366, AC005288.1, ENSG00000261304, ENSG00000267628, SCPEP1, FOSL2-AS1, ENSG00000275206, PDLIM4, SUGP1, CCNC, LINC00960, PELP1, ENSG00000260285, PIP4K2B, ZNF592, AP001178.1, ATP9A, MCEMP1, SUMO2, NSUN6, UBE2J1, ANKRD22, ENSG00000235964, FABP1, GRK1,
ENSG00000225981, RNU7-113P, CRYBB1, GSDMC, INTS6-AS1, AL135910.1, ISY1, MAN2B2, LOC105371735, ENSG00000248216, TRIM60P19, AZGP1P1, SLC9A6, ENSG00000242337, APOLD1, C22orf31, LIMK1, SH3GLB1, MIGA1, NAV1, AC111149.2, BEGAIN, ENSG00000220204, ENSG00000280287, ENSG00000184414,
AKAP5, LINC00922, TLR3, MIR5690, ANXA6, ENSG00000280571, RBM33-DT, ENSG00000279269, TRIM15, RNU5A-3P, AC005746.2, MZF1, MED12L, ENSG00000228275, RNA5SP215, ETV6, GP1BB, ENSG00000235174, RNY4, C1orf159, BZW2, CDH12, NIT1, SYNE3, HSD17B8,
GUSBP5, RIGI, MT-TD, ABCA7, FCER1A, KDM4A, ENSG00000256283, CATSPERG, RNU6-98P, AC025754.1, CSDE1, MRPS28, RERGL, ATAD1, CPEB2-DT, THBS3-AS1, USP18, AL355526.1, FRG1CP, AC145207.7, ENSG00000231878, ENSG00000235818, ENSG00000241464, CCNE2, RALGAPA2,
MMRN1, ERRFI1, ENSG00000240673, IQCC, ATP6V0E2-AS1, DNPEP, ENSG00000231310, BACE2, LINC02261, AC112491.1, PDXP-DT, FBXW8, TRIM75, ENSG00000257135, AC079414.3, RPL10P18, LOC101929566, BOD1, RN7SL87P, SYDE2, AC097358.2, SIX3-AS1, ACTC1, SLC30A9, ENSG00000270976,
UBE2Q1, ENSG00000259580, ARHGEF12, ENSG00000256262, MAF1, ACADSB, LINC01480, MRPS35, ZNF121, GALNT16, TMC1, SRM, SMIM32, AC107884.2, RN7SL310P, FDXACB1, GLYATL1-AS1, ENSG00000237352, VWA5B1, DIS3, AL022157.1, CDC45, TFB2M, PKD2, CCNL1,
AL158211.2, PYCR3, AZU1P1, RNA5SP329, FAM234A, ENSG00000231378, LINC02172, PLEKHJ1, C8orf33, ENSG00000235997, CBX6, CYP4A27P, AC026741.1, ENSG00000253666, LOC100130357, ENSG00000253889, TMEM79, SF3B5, EXD3, NCAPD3, RNA5SP40, WNT3, ENSG00000227361, MIR4512, PPP4R4,
EPOP, SERPINA3, HNF4A, SLC75A1, GLIS1, SPX, DDX46, DNAI2, HIC2, SMAP1, ENSG00000275134, RAB33A, OTUD3, ENSG00000267699, ENSG00000261427, PCDHB1, LOC107986951, LINC02611, RNU6-166P, INA, ENSG00000226862, ENSG00000271040, ITPR1-DT, WASHC2C, AC068418.1,
AC100863.1, ERAL1, CIB1, LRRC37B, SRGAP2, STX18, LINC00578, ENSG00000233975, LCAT, APOM, S100A14, LINC02317, SNORA21, AC068057.1, FGD5-AS1, AC068898.1, IL19, DNAJC17, CHI3L2, SCYL3, ENTPD7, VESTAR, INHBE, LINC03014, COL4A2-AS1,
ENSG00000225918, TDRD9, LINC03121, ENSG00000250546, AC005154.4, EID1, STIMATE-MUSTN1, CYP2B7P, ENSG00000218175, NEK7, AP005137.2, ACOXL-AS1, STEAP3-AS1, ENSG00000246334, RNU6-580P, GOLM2, ENSG00000244652, AL157817.1, ENSG00000277413, GMCL1P2, LOC124900637, ENSG00000224208, DLX1, ENSG00000278041, ENDOU,
ENTREP2, EGOT, DDX20P1, SEPTIN3, AL136298.1, AC100797.1, AL451085.1, CTSH, CDC40, IRF6, CADM2, RNF39, ENSG00000253264, TOLLIP-DT, RNU6-813P, DDC-AS1, VPS13B, ENSG00000230140, KCNJ15, SEMA4C, ENSG00000277358, DKC1, MLH3, GPX2, EID2B,
RPL36AP20, GOT2, NSMCE4A, ENSG00000227857, AL121845.4, CCDC60, LIMS1, ENSG00000260005, AC010320.1, ENSG00000280280, LARGE1-AS1, TEPSIN, RNF32, TSPAN31, CENPV, ENSG00000237276, PRDM4, SENP8, MKI67, PRKCD, MLYCD, AC006116.10, IGSF21, S100A2, PFN4,
AC096992.2, METTL15, TXN, MSC-AS1, LMAN2, STARD9, AC105343.1, CDT1, OR52B5P, TAB1, RHEB, SSRP1, ENSG00000226549, IDH2, ENSG00000226756, SLC44A2, KIAA1614, ENSG00000248568, ENSG00000179141, KRT41P, ENSG00000255121, IFRD2, ENSG00000223986, KRT10, TOX-DT,
RAB42, PDE4B, CEBPG, ENSG00000231650, CENPE, LOC105370792, MB21D2, PTPRN, SPRY1, ROMO1, KHDC4, FJX1, KLHL34, HOXB3, DRC3, TBL2, AKAP1, SGIP1, BX284668.6, RNU6-1184P, ZNF281, ENSG00000253919, MIR4530, RNU2-24P, IL6R-AS1,
FZD10-AS1, KIF23-AS1, LINC01684, ENSG00000273184, LINC01485, SLC60A2P1, LTC4S, DMRTB1, CXorf58, ENSG00000260345, C19orf81, GXYLT2, REXO1, ENSG00000248350, AC004241.3, AC018553.2, ENSG00000269495, ADARB1, TSPAN7, ENPEP, CFAP96, PGM5, LINC02540, MIR2052, DHCR7-DT,
ZBTB26, RNU6-1228P, PSMG4, AGFG1, ENSG00000180385, FLRT2-AS1, ENSG00000280359, ENSG00000238344, AP003500.1, CFAP36, SH3BP4, NUBPL, AFF4-DT, AC073071.1, SAMD15, CYTH3, AL031668.1, AL161785.3, RNA5SP118, GYPC, CYTH1, ENSG00000213232, SNORD13P3, RNA5SP89, RPS17P2,
AL121988.1, ENSG00000226803, AC005901.1, KIAA1143, ORMDL2, ESS2, ENSG00000230821, SLC5A9, CYB5D1, CAPN7, AC018755.1, MIR378H, OR10A6, UFM1, VPS9D1, RPL4P6, AC025752.1, LANCL2, TTC23L, FMOD, ENSG00000215448, RNU7-59P, RPL21P2, AC027088.2, AL023806.1,
PDPR2P, NOX4, CLDN4, ENSG00000246877, ITGB2, NUP160, DDX10, MPV17L2, RGS14, CADPS, DNER, DBIL5P, SCG5, FHIT, PHC2, AC106886.3, FZD6, RNF227, WAC, FIS1, EIF2S2, ENSG00000272801, PIBF1, RN7SL261P, TMEM185B,
RHOD, NFE2L1, RN7SL692P, APEX1, ENSG00000261635, ENSG00000182912, SEMG2, ENSG00000270422, SIPA1L3, PRPF40B, NUTF2, EOLA1, MIR1244-2, INF2, LINC01531, ZNF226, EWSR1P1, SNORD98, VWA1, RN7SKP116, PCED1B, AC012615.2, SNORD41, TCAIM, MIR4710,
MIR4494, ENSG00000260899, VENTX, RTKN, MRPL21, PPME1, XXYLT1-AS2, AC011507.1, ZNF285, CCDC192, ARHGDIB, ENSG00000250343, ZNF346, TMEM45A, MIR3921, LOC100420053, LOC100533848, CDC42BPG, ITGB8, SCNN1D, RPL10P15, ZNF827, RAB3GAP2, NMB, AP003476.1,
ENSG00000248105, CHCHD3, ENSG00000232903, MAPK12, ENSG00000231655, ENSG00000258072, ENSG00000265883, FOXC1, Vault-3, TBXT, FGF6, AC092168.2, ALDH3B1, MIR2276, ZNF860, SEPTIN7P9, TRAF3IP3, STK36, RPF2, PDAP1, NCS1, OASL2P, ZNF300, AL049775.3, ENSG00000261102,
MIR1179, SSBP3P5, SIM2, ARID1A, SLC6A16, API5, CX3CL1, ENSG00000251050, HIPK1-AS1, FSCN3, ENSG00000223546, WDR73, PLEKHA6, ENSG00000235910, KRTAP5-5, TNFSF14, RPS21P1, NT5M, ENSG00000235042, LINC02863, TNR, PRDX1, MOGS, ENSG00000270826, AC092868.2,
EOLA2-DT, ENSG00000267299, SNN, FMN1, SNX33, SPOCK1, ENSG00000259641, PRMT2, LINC01273, ENSG00000279133, DENND4A, ATP6V1H, NBAS, LIN7A, RPS7P4, ENSG00000279446, FBXO22, MIR593, ENSG00000132204, AC005674.2, ENSG00000232675, ENSG00000224341, DYNC2LI1, GRB7, HS1BP3-IT1,
ENSG00000274265, OLA1P2, AC092127.1, AURKB, CCN4, CDC20-DT, NPPB, CCT6P1, F8A1, ENSG00000261439, SNORD63B, HRH1, REM2, ENDOD1, ENSG00000279163, MIR3165, ENSG00000234323, ENSG00000279576, LINC03199, AC026401.2, ALKBH6, AC004052.1, ENSG00000234571, LOC101927822, LINC01276,
ENSG00000254255, PIK3R5-DT, CARD16, SMIM35, ENSG00000228750, AF131216.4, AC008543.5, ENSG00000261884, AL138749.1, KRT8P12, STARD13, SLC30A7, GALNT7, CCAR1, DUX4L8, RELT, ENSG00000256500, SLC25A34, COX7B, ENSG00000273623, GPX5, NOG, OSTM1, FHL1, LINC02225,
AC233992.3, ENSG00000253455, CCDC77, GGN, STX4, JDP2, MAPK7, LPCAT1, LOHAN2, WDR48, LOC124901524, CWC15, MIR199B, ENSG00000271423, CCDC170, REL-DT, MIR4999, SNAP25-AS1, PLA2G5, LOC105274304, OR5P4P, TMEM238, ENSG00000124224, IKBKB-DT, D2HGDH,
SCYL1, FLOT2, AC007620.2, FLRT2, SKIC2, ENSG00000163156, ENSG00000213981, C21orf58, DYNC1I2, GNPTAB, AC106028.2, ENSG00000271576, HSPA12A, ITGB2-AS1, OR4C48P, CDONP1, NR2C2, EFCAB13, POSTN, ENSG00000188365, SEC11C, RNF138, UNKL-AS1, SNORD93, PIAS2,
FAIM, ACOXL, ATP5PBP8, UQCRFS1-DT, MFAP1, ENSG00000230658, ENSG00000251513, SASH1, CPN2, ZNF408, SVEP1, AC008897.2, C15orf61, SLC35F2, LOC107984970, ENSG00000261970, DCLRE1C, MMP25, SACK1A, C1orf232, MIR6853, TSGA10, SNHG10, BAIAP2L2, GNMT,
AL365356.3, CD82-AS1, NRROS, TRIAP1, ENSG00000267402, ZNF777, IARS1, AL353708.3, TMEM167B, ENSG00000224222, ZFYVE21, AC044839.3, MICU2, AMZ2P1, ENSG00000250629, RNU6-924P, AGXT, DENND10, RN7SKP254, TRAPPC4, MIR324, ENSG00000272679, RAB25, ENOSF1, ENSG00000278144,
EEF1DP2, AC092140.1, BICC1, PGBD4, HPS3, SPOPL, ENSG00000275372, AL096828.1, ENSG00000275468, ESRRB, MEMO1, LINC01988, CHST4, CHRNA3, LOC101927609, GJB2, RPL8P5, SLC6A8, AC114808.2, RNASET2, GNAT1, QARS1, ENSG00000237863, FAR2-AS1, RPL7P39
